Disease: hyperthyroxinemia
Species: Homo sapiens
Database: Rat Genome Database disease ontology annotations
Description: A thyroid gland disease that is characterized by elevated thyroxine levels in the blood.
Identifier: DOID:2855
Synonyms: hyperthyroxinemias
Parent terms: is a thyroid gland disease
Child terms with annotated genes: dystransthyretinemic hyperthyroxinemia (1); thyroid hormone resistance syndrome (5); Familial Dysalbuminemic Hyperthyroxinemia (1)
Evidence codes: EXP inferred from experiment; IAGP association of genotype and phenotype

Genes annotated directly (2):
- ALB (albumin): susceptibility, IAGP PMID:8048949
- DIO1 (iodothyronine deiodinase 1): EXP from CTD PMID:3346351

Further genes annotated to more specific terms (6):
- NCOA1 (nuclear receptor coactivator 1)
- PTGER2 (prostaglandin E receptor 2)
- THRA (thyroid hormone receptor alpha)
- THRB (thyroid hormone receptor beta)
- TRHR (thyrotropin releasing hormone receptor)
- TTR (transthyretin)
